skeletal muscle satellite cell differentiation
Sus scrofa, Gene Ontology annotations

The process in which a relatively unspecialized cell acquires specialized features of a satellite cell.

Identifier: GO:0014816
Parent terms: is a skeletal muscle cell differentiation
Aspect: biological process
Evidence codes: IEA electronic annotation

Genes annotated directly (3):
- MSTN (myostatin): involved in, IEA
- MYLK2 (myosin light chain kinase 2): involved in, IEA
- MEGF10 (multiple EGF like domains 10): involved in, IEA
